Disease: Autonomic nervous system disorders
Species: Homo sapiens
Database: DisGeNET, all sources
UMLS: C1145628
Class: Disease or Syndrome

Score 0.3 or more (1):
- ECE1 (endothelin converting enzyme 1)

Score 0.1 to 0.3 (1):
TTR

Score below 0.1, mostly text-mined (71):
SNCA, PHOX2B, MECP2, ANGPT2, VPS51, DBH, ELK3, EPHB1, LMNB1, ATXN3, REN, SCN9A, SLC6A2, TPO, AAAS, WNK1, ACHE, AGT, AGTR1, ANGPT1, AQP4, BDNF, COMT, CST3, ACE,
FAP, FGF10, GCG, GFAP, GLA, GLP1R, IGF1, IGHMBP2, IL6, MAPT, MSMB, NEUROD1, NPPC, PIK3CA, PIK3CB, PIK3CD, PIK3CG, POMC, MAPK3, PSPN, PSPH, NECTIN1, REG1A, SGCD, SHBG,
SNCB, SNCG, STXBP3, TAC1, TCF4, TLR2, TM7SF2, TP63, NR1I2, SELENBP1, ATP6AP2, RIDA, KLF2, SPTLC1, REM1, CCHCR1, CASS4, EHMT1, LRRK2, BPIFA2, ZGLP1
